abnormal sex gland morphology
Mus musculus, Mouse Genome Informatics, Mammalian Phenotype annotations of single-gene genotypes

any structural anomaly of any of the organized aggregations of cells that function as secretory or excretory organs and are associated with reproduction

Identifier: MP:0000653
Synonyms: abnormal genitalia gland morphology; abnormal reproductive gland morphology; abnormal reproductive system gland morphology
Parent terms: is a abnormal reproductive system morphology; is a abnormal gland morphology
Child terms with annotated genes: absent sex gland (17); abnormal female reproductive gland morphology (474); abnormal male reproductive gland morphology (1284); abnormal preputial gland morphology (16)
Further genes annotated only to more specific terms: 1512

Genes whose perturbation gives this phenotype (5):
- Gnrh1 (gonadotropin releasing hormone 1): Gnrh1<hpg>/Gnrh1<hpg> PMID:198666
- Il2rb (interleukin 2 receptor, beta chain): Il2rb<tm1Mak>/Il2rb<tm1Mak> PMID:7770771
- Kiss1 (KiSS-1 metastasis-suppressor): Kiss1<tm1Coll>/Kiss1<tm1Coll> PMID:17563351
- Robo1 (roundabout guidance receptor 1): Robo1<b2b872Clo>/Robo1<b2b872Clo>
- Trp53bp2 (transformation related protein 53 binding protein 2): Trp53bp2<tm1Xlu>/Trp53bp2<tm1Xlu> PMID:27447114
